Organism: Mus musculus
Source: miEAA, miRPathDB GO Biological process mature

microRNAs (1):
- mmu-miR-1943-5p

microRNA set: cellular response to amino acid starvation
